GO term: clathrin-coated vesicle
Species: Rattus norvegicus
Database: Gene Ontology annotations
Description: A vesicle with a coat formed of clathrin connected to the membrane via one of the clathrin adaptor complexes.
Identifier: GO:0030136
Parent terms: is a coated vesicle
Child terms with annotated genes: trans-Golgi network transport vesicle (38); clathrin-coated vesicle membrane (66); Weibel-Palade body (7); clathrin-coated endocytic vesicle (27); clathrin-sculpted vesicle (3)
Aspect: cellular component
Evidence codes: IBA biological aspect of ancestor; IDA direct assay; IEA electronic annotation; ISO sequence orthology; ISS sequence or structural similarity

Genes annotated directly (31):
- Ap2a1 (adaptor related protein complex 2 subunit alpha 1): located in, IDA PMID:11889126
- Aqp2 (aquaporin 2): located in, IDA PMID:18843259
- Bcap31 (B-cell receptor-associated protein 31): located in, IDA PMID:9396746
- Clint1 (clathrin interactor 1): located in, IDA PMID:12213833
- Clta (clathrin, light chain A): located in, IDA PMID:15933375
- Clvs1 (clavesin 1): is active in, IBA | located in, IDA PMID:19651769; IEA
- Clvs2 (clavesin 2): is active in, IBA | located in, IDA PMID:19651769; IEA
- Dnm2 (dynamin 2): located in, IDA PMID:9438853; IEA; ISO
- Fcho1 (FCH and mu domain containing endocytic adaptor 1): is active in, IBA
- Fcho2 (FCH and mu domain containing endocytic adaptor 2): is active in, IBA | located in, ISO
- Gak (cyclin G associated kinase): located in, ISS; IEA; ISO
- Gas7 (growth arrest specific 7): is active in, IBA
- Gpr107 (G protein-coupled receptor 107): is active in, IBA | located in, IEA; ISO
- Hax1 (HCLS1 associated protein X-1): is active in, IBA | located in, IDA PMID:15159385
- Hip1 (huntingtin interacting protein 1): located in, IDA PMID:11889126; ISO
- Hip1r (huntingtin interacting protein 1 related): is active in, IBA | located in, IEA; ISO
- Htt (huntingtin): located in, IDA PMID:20739295
- Lmbrd1 (LMBR1 domain containing 1): located in, ISS; IEA; ISO
- Lrp1 (LDL receptor related protein 1): located in, IDA PMID:16190982
- Ocrl (OCRL, inositol polyphosphate-5-phosphatase): located in, ISS; ISO
- Picalm (phosphatidylinositol binding clathrin assembly protein): is active in, IBA | located in, IDA PMID:11190274; IDA PMID:17640037; IDA PMID:18842885; IEA; 1 more
- Plcg1 (phospholipase C, gamma 1): located in, IDA PMID:11779129
- Rgs19 (regulator of G-protein signaling 19): located in, IDA PMID:11912251; IDA PMID:9571244
- Scamp1 (secretory carrier membrane protein 1): located in, IDA (part of brain) PMID:10908612
- Sgip1 (SH3GL interacting endocytic adaptor 1): located in, ISO; ISS PMID:17626015
- Snap91 (synaptosome associated protein 91): is active in, IBA | located in, IDA PMID:18842885; IEA
- Snx18 (sorting nexin 18): colocalizes with, IEA | located in, ISO
- Snx3 (sorting nexin 3): located in, ISS; ISO
- Snx9 (sorting nexin 9): colocalizes with, IEA | located in, ISO
- Vamp2 (vesicle-associated membrane protein 2): located in, ISS; ISO
- Vti1a (vesicle transport through interaction with t-SNAREs 1A): located in, IDA PMID:10908612

Genes annotated directly: located in, ISO (9):
- Aak1 (AP2 associated kinase 1)
- Ccdc158 (coiled-coil domain containing 158)
- Cltc (clathrin heavy chain)
- Gga2 (golgi associated, gamma adaptin ear containing, ARF binding protein 2)
- Mall (mal, T-cell differentiation protein-like)
- Numb (NUMB, endocytic adaptor protein)
- Sort1 (sortilin 1)
- Vamp3 (vesicle-associated membrane protein 3)
- Vps16 (VPS16 core subunit of CORVET and HOPS complexes)

Genes annotated directly: located in, IEA (26):
Wipi1, Dnajc6, Rab35, Adam10, Astn2, Synrg, Cpne6, Dennd1b, Heatr5a, Btbd8, Myo6, Vps33a, AC105531.1, Vps11, Heatr5b, Sh3bp4, Plekhj1, Myo1e, Rnf216, Scyl2, Abcb4, Dennd1c, Ttpal, Tbc1d24, Plekha3,
Dnm1

Genes annotated directly: located in, IEA; ISO (15):
Dennd1a Vps41 Epn3 Pheta2 Slc2a4 Tnk2 Dab2 Eps15 Ap1g1 Pheta1 Pik3c2a Dvl1 Dvl2 Vps33b Ston2

Shown not to apply (3):
- Fcho1 : located in, ISO
- Fcho2 : located in, ISO
- Mlc1 (modulator of VRAC current 1): located in, IDA PMID:19931615

Further genes annotated to more specific terms (79):
Adcy8 Aftph Ap1b1 Ap1g2 Ap1m1 Ap1m2 Ap1s1 Ap1s2 Ap1s3 Ap2a2 Ap2b1 Ap2m1 Ap2s1 Ap3b1 Ap3b2 Ap4b1 Apold1 Arc Atp6ap1 Atp6ap1l Atp6ap2 Atp6v0a1 Atp6v0b Atp6v0c Atp6v0d1
Atp6v0e2 Atp6v1a Atp6v1b2 Atp6v1c1 Atp6v1d Atp6v1e1 Atp6v1f Atp6v1h Atp7a Cemip Clba1 Clrn1 Cltb Cracr2a Ctla4 Dbnl Dtnbp1 Ece1 Edn1 Epn1 Epn2 Furin Gopc Igf2r Inpp5f
Lyz2 Mycbpap Necap1 Necap2 Ngfr Nrgn Pi4k2a Rab12 Rab13 Rab14 Rab27a Rab27b Rab8a Rab8b Rassf9 Reep6 Slc18a3 Slc30a3 Slc5a7 Spg21 Steap2 Ston1 Syt11 Tbc1d5 Tgoln2
Tmed10 Tyrp1 Unc13d Vwf
